Organism: Nakaseomyces glabratus CBS 138
Source: Candida Genome Database phenotype annotations

Genes whose perturbation gives this phenotype (2):
- KRE29 (Smc5-Smc6 complex subunit KRE29): null, haploid, classical genetics PMID:16775745
- ABF1 (DNA-binding protein ABF1): overexpression, haploid, classical genetics, 2 J/m2 PMID:41106771; reduction of function, haploid, classical genetics, 3 J/m2 PMID:41106771

Phenotype: UV resistance: decreased
The level of resistance to ultraviolet radiation.
